GDC-0941
Homo sapiens, DSigDB

Evidence: kinase inhibitor profiling, Kinome Scan panel

Targets (15):
- CLK2 (CDC like kinase 2): Kd 600.0 nM
- FLT3 (fms related receptor tyrosine kinase 3): Kd 710.0 nM
- HIPK2 (homeodomain interacting protein kinase 2): Kd 520.0 nM
- HIPK3 (homeodomain interacting protein kinase 3): Kd 600.0 nM
- JAK1 (Janus kinase 1): Kd 430.0 nM
- MAPK10 (mitogen-activated protein kinase 10): Kd 560.0 nM
- MTOR (mechanistic target of rapamycin kinase): Kd 200.0 nM
- MYLK4 (myosin light chain kinase family member 4): Kd 780.0 nM
- PIK3C2B (phosphatidylinositol-4-phosphate 3-kinase catalytic subunit type 2 beta): Kd 130.0 nM
- PIK3C2G (phosphatidylinositol-4-phosphate 3-kinase catalytic subunit type 2 gamma): Kd 300.0 nM
- PIK3CA (phosphatidylinositol-4,5-bisphosphate 3-kinase catalytic subunit alpha): Kd 4.1 nM; Kd 3.7 nM; Kd 1.1 nM; Kd 0.86 nM
- PIK3CB (phosphatidylinositol-4,5-bisphosphate 3-kinase catalytic subunit beta): Kd 16.0 nM
- PIK3CD (phosphatidylinositol-4,5-bisphosphate 3-kinase catalytic subunit delta): Kd 5.0 nM
- PIK3CG (phosphatidylinositol-4,5-bisphosphate 3-kinase catalytic subunit gamma): Kd 48.0 nM
- RIOK2 (RIO kinase 2): Kd 670.0 nM
